Nanoparticle triggered autophagic cell death
Homo sapiens, Harmonizome dataset WikiPathways Pathways 2024

Link: https://www.wikipathways.org/pathways/WP2509.html
Set type: pathway
Association: protein-pathway associations from curated pathways
Measurement: association by literature curation

Genes (23):
- AMBRA1 (autophagy and beclin 1 regulator 1)
- ATG10 (autophagy related 10)
- ATG12 (autophagy related 12)
- ATG14 (autophagy related 14)
- ATG16L1 (autophagy related 16 like 1)
- ATG3 (autophagy related 3)
- ATG4A (autophagy related 4A cysteine peptidase)
- ATG5 (autophagy related 5)
- ATG7 (autophagy related 7)
- ATG9B (autophagy related 9B)
- BCL2 (BCL2 apoptosis regulator)
- BECN1 (beclin 1)
- CHAF1A (chromatin assembly factor 1 subunit A)
- INS (insulin)
- INSR (insulin receptor)
- MAP1LC3A (microtubule associated protein 1 light chain 3 alpha)
- SH3GLB1 (SH3 domain containing GRB2 like, endophilin B1)
- TSC1 (TSC complex subunit 1)
- TSC2 (TSC complex subunit 2)
- ULK1 (unc-51 like autophagy activating kinase 1)
- ULK2 (unc-51 like autophagy activating kinase 2)
- UVRAG (UV radiation resistance associated)
- VMP1 (vacuole membrane protein 1)
